# sodium-independent organic anion transport

Organism: Mus musculus
Source: Gene Ontology annotations
Aspect: biological process
Evidence codes: IBA biological aspect of ancestor; IEA electronic annotation; ISO sequence orthology

The directed, sodium-independent, movement of organic anions into, out of or within a cell, or between cells, by means of some agent such as a transporter or pore.

Genes annotated directly (7):
- Slco1a8 (solute carrier organic anion transporter family, member 1a8): involved in, IBA; ISO; IEA
- Slco1a4 (solute carrier organic anion transporter family, member 1a4): involved in, IBA; ISO
- Slc22a19 (solute carrier family 22 (organic anion transporter), member 19): involved in, ISO; IEA
- Slc22a7 (solute carrier family 22 (organic anion transporter), member 7): involved in, ISO
- Slc22a6 (solute carrier family 22 (organic anion transporter), member 6): involved in, ISO; IEA
- Slc75a1 (solute carrier family 75 member 1): acts upstream of or within, ISO PMID:18638446 | involved in, IBA
- Slc22a4 (solute carrier family 22 (organic cation transporter), member 4): involved in, ISO; IEA

Genes annotated directly: involved in, IBA (13):
- Slco1a1 (solute carrier organic anion transporter family, member 1a1)
- Slco1a5 (solute carrier organic anion transporter family, member 1a5)
- Slco1a6 (solute carrier organic anion transporter family, member 1a6)
- Slco1a7 (solute carrier organic anion transporter family, member 1a7)
- Slco1b2 (solute carrier organic anion transporter family, member 1b2)
- Slco1c1 (solute carrier organic anion transporter family, member 1c1)
- Slco2a1 (solute carrier organic anion transporter family, member 2a1)
- Slco2b1 (solute carrier organic anion transporter family, member 2b1)
- Slco3a1 (solute carrier organic anion transporter family, member 3a1)
- Slco4a1 (solute carrier organic anion transporter family, member 4a1)
- Slco4c1 (solute carrier organic anion transporter family, member 4C1)
- Slco5a1 (solute carrier organic anion transporter family, member 5A1)
- Slco6c1 (solute carrier organic anion transporter family, member 6c1)

Identifier: GO:0043252
Parent terms: is a transmembrane transport
